# lonidamine

Organism: Homo sapiens
Source: DSigDB
Evidence: ChEMBL activity

Targets (2):
- EHMT2 (euchromatic histone lysine methyltransferase 2): Potency 31622.8 nM; Potency 2238.7 nM
- TSHR (thyroid stimulating hormone receptor): Potency 39810.7 nM
